Organism: Macaca mulatta
Source: Gene Ontology annotations
Aspect: biological process
Evidence codes: IEA electronic annotation

Genes annotated directly: involved in, IEA (6):
SLCO3A1 SLC7A5 SLC7A8 SLC36A4 ACE2 SLC3A2

GO term: tryptophan transport
The directed movement of tryptophan, 2-amino-3-(1H-indol-3-yl)propanoic acid, into, out of or within a cell, or between cells, by means of some agent such as a transporter or pore.
Identifier: GO:0015827
Parent terms: is a amino acid transport; is a aromatic amino acid transport
Child terms with annotated genes: L-tryptophan transmembrane transport (1)
